Organism: Homo sapiens
Source: miEAA, GO Annotations indirect mature

microRNAs (15):
hsa-miR-16-5p, hsa-miR-15b-5p, hsa-miR-30c-5p, hsa-miR-335-5p, hsa-miR-484, hsa-miR-92a-3p, hsa-miR-206, hsa-miR-26a-5p, hsa-miR-149-5p, hsa-miR-195-5p, hsa-miR-148b-3p, hsa-miR-1-3p, hsa-miR-106b-3p, hsa-miR-331-3p, hsa-miR-15a-5p

microRNA set: transketolase activity (GO:0004802)
